# MONTELUKAST SODIUM

Organism: Homo sapiens
Source: DSigDB
Evidence: ChEMBL activity

Targets (1):
- KDM4A (lysine demethylase 4A): Potency 79432.8 nM
